# AML cells, Blood

Organism: Homo sapiens
Source: singleCellBase
Tissue: Blood

Markers, PMID 32692727 (8):
- AZU1 (azurocidin 1)
- CFD (complement factor D)
- CKB (creatine kinase B)
- ITM2A (integral membrane protein 2A)
- MPO (myeloperoxidase)
- PRTN3 (proteinase 3)
- S100A12 (S100 calcium binding protein A12)
- TRH (thyrotropin releasing hormone)

Papers: Risk-associated alterations in marrow T cells in pediatric leukemia
